# osteogenesis imperfecta type 8

Organism: Rattus norvegicus
Source: Rat Genome Database disease ontology annotations
Evidence codes: ISO sequence orthology; ISS sequence or structural similarity

An osteogenesis imperfecta that has material basis in mutation in the P3H1 gene on chromosome 1p34.2.

Genes annotated directly (1):
- P3h1 (prolyl 3-hydroxylase 1): ISO from CTD; ISO from OMIM; ISO from ClinVar PMID:16199547; 1 more

Identifier: DOID:0110336
Synonyms: OI8; OI, TYPE VIII; osteogenesis imperfecta type VIII; P3H1-RELATED CONDITION
Parent terms: is a autosomal recessive disease; is a osteogenesis imperfecta
